Organism: Arabidopsis thaliana
Source: miEAA, miRBase Seed family mature

microRNAs (2):
ath-miR5630b, ath-miR5630a

microRNA set: CUAAGAG
